Organism: Canis lupus familiaris
Source: Gene Ontology annotations
Aspect: biological process
Evidence codes: IEA electronic annotation

Genes annotated directly: involved in, IEA (5):
- CASK (calcium/calmodulin dependent serine protein kinase)
- KLF9 (KLF transcription factor 9)
- MED1 (mediator complex subunit 1)
- SNAI2 (snail family transcriptional repressor 2)
- VDR (vitamin D receptor)

GO term: negative regulation of keratinocyte proliferation
Any process that decreases the rate, frequency or extent of keratinocyte proliferation. Keratinocyte proliferation is the multiplication or reproduction of keratinocytes, resulting in the expansion of a cell population.
Identifier: GO:0010839
Parent terms: is a regulation of keratinocyte proliferation; is a negative regulation of epithelial cell proliferation
Regulates: negatively regulates keratinocyte proliferation
